Relations of Homo sapiens ADGRL2 in curated interaction databases, through Pathway Commons

ADGRL2 interacts with AFDN (BioGRID) [PMID 34079125]; ARF6 (BioGRID) [PMID 34079125]; ARL13B (BioGRID) [PMID 35844135]; ARL15 (BioGRID) [PMID 35844135]; ARL4C (BioGRID) [PMID 35844135]; BCAR1 (BioGRID) [PMID 33001583]; BRD8 (BioGRID) [PMID 31753913]; C11orf52 (BioGRID) [PMID 34079125]; CANX (BioGRID) [PMID 35271311]; CAV1 (BioGRID) [PMID 34079125]; CCNF (BioGRID) [PMID 36114006]; CD81 (IntAct) [PMID 32900848]; CD9 (IntAct) [PMID 26686862]; CDC42 (BioGRID) [PMID 31871319]; CDH1 (BioGRID) [PMID 25468996]; CFTR (IntAct) [PMID 36012204]; CLN3 (BioGRID) [PMID 23464991]; CTDSPL (IntAct/BioGRID) [PMID 27880917]; CUL4A (BioGRID) [PMID 32235678]; CXADR (BioGRID) [PMID 34079125]; DIRAS3 (BioGRID) [PMID 34079125]; DNAJC16 (BioGRID) [PMID 33957083]; DNAJC25 (BioGRID) [PMID 33957083]; DNAJC5 (BioGRID) [PMID 33957083]; DNAJC5B (BioGRID) [PMID 33957083].
ADGRL2 interacts with EPHA4 (IntAct/BioGRID) [PMID 35384245]; EPHA7 (IntAct/BioGRID) [PMID 35384245]; FHIP1A (IntAct) [PMID 34882091]; FLOT1 (BioGRID) [PMID 34079125]; FLRT1 (IntAct/BioGRID) [PMID 28514442, 33961781]; FMR1 (IntAct) [PMID 31413325]; GJA1 (BioGRID) [PMID 34079125]; GJD3 (BioGRID) [PMID 34079125]; HSPA12B (BioGRID) [PMID 33957083]; IRF3 (IntAct/BioGRID) [PMID 25609649]; KCNJ2 (IntAct) [PMID 32541000]; KCNK3 (IntAct) [PMID 36012204]; KRAS (BioGRID) [PMID 34079125]; LAMP1 (BioGRID) [PMID 34079125]; LAMTOR1 (BioGRID) [PMID 34079125]; LMBR1L (BioGRID) [PMID 31073040]; LYN (BioGRID) [PMID 34079125]; MARCKS (BioGRID) [PMID 34079125]; MIB1 (BioGRID) [PMID 31462741]; NCK1 (BioGRID) [PMID 21988832]; NTRK1 (BioGRID) [PMID 25921289]; NTRK2 (IntAct/BioGRID) [PMID 35384245]; OCLN (BioGRID) [PMID 34079125]; OTULINL (BioGRID) [PMID 31056421]; PARD3 (BioGRID) [PMID 34079125].
ADGRL2 interacts with PKHD1 (BioGRID) [PMID 34079125]; PLEKHA4 (BioGRID) [PMID 31091453]; PROM1 (IntAct) [PMID 23084749]; PTPRO (BioGRID) [PMID 28675297]; RAB2A (BioGRID) [PMID 34079125]; RAB35 (BioGRID) [PMID 34079125]; RAB7A (BioGRID) [PMID 34432599]; RAC1 (BioGRID) [PMID 31871319]; RAC2 (BioGRID) [PMID 31871319]; RAC3 (BioGRID) [PMID 31871319]; RHOA (BioGRID) [PMID 31871319]; RHOB (BioGRID) [PMID 31871319, 34079125]; RHOD (BioGRID) [PMID 31871319]; RHOF (BioGRID) [PMID 31871319]; RHOG (BioGRID) [PMID 31871319]; RHOH (BioGRID) [PMID 31871319]; RHOJ (BioGRID) [PMID 31871319]; RHOQ (BioGRID) [PMID 31871319]; RHOU (BioGRID) [PMID 31871319]; RND1 (BioGRID) [PMID 31871319]; RND2 (BioGRID) [PMID 31871319]; RND3 (BioGRID) [PMID 31871319]; RPS6KA2 (BioGRID) [PMID 31678930]; SHANK1 (IntAct/BioGRID/HPRD) [PMID 10964907]; SHANK2 (HPRD) [PMID 10964907].
ADGRL2 interacts with SLC15A4 (IntAct) [PMID 32433612]; SLC38A1 (IntAct) [PMID 25561175]; STX4 (BioGRID) [PMID 34079125]; STX6 (BioGRID) [PMID 34079125]; STX7 (BioGRID) [PMID 34079125]; STYK1 (IntAct/BioGRID) [PMID 35384245]; TMEM17 (IntAct/BioGRID) [PMID 26638075]; TMEM216 (IntAct/BioGRID) [PMID 26638075]; TMPRSS11B (IntAct/BioGRID) [PMID 28514442, 33961781]; TNIP2 (BioGRID) [PMID 27609421]; TRIM66 (BioGRID) [PMID 31753913]; TSPAN5 (IntAct) [PMID 26686862]; UNC93B1 (IntAct/BioGRID) [PMID 30833792]; ZFPL1 (BioGRID) [PMID 34079125].